hsa-miR-224-3p
Homo sapiens, DIANA-TarBase v9

Targets supported by HITS-CLIP (184):
ABHD2, ACSL3, ACVR2B, AFG3L2, AGO2, AGO4, AGPAT3, APBB2, ARPP19, ASNS, ATP11A, ATP8A1, BBS2, BLTP1, C21orf91, CACUL1, CAPRIN1, CASK, CBLL1, CCDC50, CCND2, CCZ1, CEP290, CERS2, CHGB,
CMTM4, CNEP1R1, CNOT6L, CNTN1, COL12A1, CPD, CREBRF, CRNKL1, CRTC3, CSDE1, CTDSPL2, CWF19L1, DISP1, DOCK4, DST, DYRK1A, ECT2, EDC3, EDNRA, EFEMP1, EFNA5, EFR3A, EIF5, ENSG00000266086, ENSG00000283761,
ENSG00000285708, ENSG00000285827, ENSG00000288725, ENTREP3, EPB41L1, ERBIN, EVA1C, EXOC3, FNDC3B, FOXP1, FUT8, FZD3, GABARAPL2, GLS, GOLGA5, GPAT4, GSK3B, GXYLT1, HIPK1, HIPK3, HNRNPA0, HNRNPA1L2, HNRNPA2B1, HNRNPM, HSPA8,
IGF2BP3, INO80D, IREB2, KANSL1, KIF21A, KIF23, KIF5A, KIN, KITLG, KMT2A, KMT2C, LAPTM4A, LARP4, LRIG2, LSAMP, MAP1B, MAPK8, MAT2B, MBTD1, MEF2D, MSI2, MSMO1, MTMR1, MVB12B, MYB,
MYO1B, NBEA, NCOA2, NFKB1, NPTX1, NR1D2, ORC5, PABPC1, PANK3, PCBP1, PCDHGA1, PCDHGA10, PCDHGA11, PCDHGA12, PCDHGA2, PCDHGA3, PCDHGA4, PCDHGA5, PCDHGA6, PCDHGA7, PCDHGA8, PCDHGA9, PCDHGB1, PCDHGB2, PCDHGB3,
PCDHGB4, PCDHGB5, PCDHGB6, PCDHGB7, PCDHGC3, PCDHGC4, PCDHGC5, PDE3A, PDE9A, PGRMC2, PKP4, PPM1E, PPME1, PRKAA1, PRKDC, PTEN, PTPRJ, QSER1, RASA1, REST, RHOQ, RMND5A, RPRD2, RREB1, RTN3,
SLC71A1, SNX27, SOX4, SPAG9, SRSF1, SRSF4, STARD7, STK17B, STK38, STK4, STRN3, SUZ12, TIA1, TIPRL, TMED2, TMOD2, TRAM2, TTN, TUG1, TXNDC17, UBE4A, UTP6, VANGL1, VAPA, VKORC1L1,
VMP1, WWTR1, YEATS2, YTHDF3, ZBED4, ZBTB33, ZFP36L2, ZFR, ZNF234
